# GO0006513 protein monoubiquitination

Organism: Mus musculus
Source: miEAA, miRWalk GO mature

microRNAs (12):
mmu-miR-124-3p mmu-miR-149-5p mmu-miR-15a-5p mmu-miR-181a-5p mmu-miR-24-3p mmu-miR-26a-5p mmu-miR-324-3p mmu-miR-34b-5p mmu-miR-362-5p mmu-miR-541-5p mmu-miR-7b-5p mmu-miR-9-5p
